# supravalvular aortic stenosis

Organism: Homo sapiens
Source: DISEASES (Jensen lab), knowledge channel; confidence from 1 to 5

An aortic valve stenosis that is characterized by a narrowing of the section of the aorta just above the valve that connects the aorta to the heart.

Genes annotated directly (1):
- ELN (elastin): confidence 5, MedlinePlus

Further genes annotated to more specific terms (27):
CLDN4, FZD9, CLDN3, hsa-miR-590-5p, GTF2I, GTF2IRD1, BAZ1B, LAT2, LIMK1, GTF2IRD2, DNAJC30, FKBP6, METTL27, CLIP2, RFC2, TMEM270, NSUN5, MLXIPL, EIF4H, TRIM50, STX1A, BCL7B, BUD23, ABHD11, VPS37D,
TBL2, NCF1

Identifier: DOID:1929
Synonyms: aortic supravalvular stenoses; supravalvar aortic stenosis; supra-valvular aortic stenosis; SVAS
Parent terms: is a aortic valve stenosis
Child terms with annotated genes: Williams-Beuren syndrome (28)
